positive regulation of oligodendrocyte progenitor proliferation
Macaca mulatta, Gene Ontology annotations

Any process that activates or increases the rate or extent of oligodendrocyte progenitor proliferation.

Identifier: GO:0070447
Synonyms: positive regulation of oligodendrocyte precursor proliferation
Parent terms: is a positive regulation of gliogenesis; is a regulation of oligodendrocyte progenitor proliferation; is a positive regulation of neural precursor cell proliferation
Regulates: positively regulates oligodendrocyte progenitor proliferation
Aspect: biological process
Evidence codes: IEA electronic annotation

Genes annotated directly (1):
- LRP2 (LDL receptor related protein 2): involved in, IEA
